Organism: Homo sapiens
Source: Human Phenotype Ontology gene annotations

Genes with this phenotype in their diseases (3):
- F5 (coagulation factor V): Budd-Chiari syndrome (ORPHA:131, frequent)
- CALR (calreticulin): Budd-Chiari syndrome (ORPHA:131, frequent)
- JAK2 (Janus kinase 2): Budd-Chiari syndrome (ORPHA:131, frequent)

Phenotype: Bipedal edema
A palpable swelling in both feet and ankles caused by an increase in interstitial fluid volume (excess fluid).
Identifier: HP:0033045
Synonyms: Bipedal oedema
Parent terms: is a Pedal edema
